NLS-bearing protein import into nucleus
Dictyostelium discoideum, Gene Ontology annotations

The directed movement of a protein bearing a nuclear localization signal (NLS) from the cytoplasm into the nucleus, across the nuclear envelope.

Identifier: GO:0006607
Synonyms: NLS-bearing substrate import into cell nucleus; NLS-bearing substrate import into nucleus; NLS-bearing substrate transport from cytoplasm to nucleus; NLS-bearing substrate-nucleus import
Parent terms: is a protein import into nucleus
Aspect: biological process
Evidence codes: IBA biological aspect of ancestor

Genes annotated directly: involved in, IBA (9):
DDB_G0268246 DDB_G0272318 DDB_G0273149 DDB_G0273595 DDB_G0276109 DDB_G0277993 DDB_G0278973 DDB_G0279045 nup54
